# Natural regulatory T cell, Blood

Organism: Homo sapiens
Source: CellMarker 2.0
Tissue: Blood
Condition: normal

Marker genes (11):
- ANXA2 (annexin A2): experiment (PMID 32286271)
- CD74 (CD74 molecule): experiment (PMID 32286271)
- CTLA4 (cytotoxic T-lymphocyte associated protein 4): experiment (PMID 32286271)
- FOXP3 (forkhead box P3): experiment (PMID 32286271)
- HLA-DPB1 (major histocompatibility complex, class II, DP beta 1): experiment (PMID 32286271)
- HLA-DRB1 (major histocompatibility complex, class II, DR beta 1): experiment (PMID 32286271)
- IL2RA (interleukin 2 receptor subunit alpha): experiment (PMID 32286271)
- ITGB1 (integrin subunit beta 1): experiment (PMID 32286271)
- LGALS1 (galectin 1): experiment (PMID 32286271)
- LGALS3 (galectin 3): experiment (PMID 32286271)
- VIM (vimentin): experiment (PMID 32286271)

Cell Ontology: CL:0000903
Papers: Single-cell transcriptomics identifies an effectorness gradient shaping the response of CD524 + T cells to cytokines. Nature communications 2020 (PMID 32286271)
